Organism: Mus musculus
Source: Mouse Genome Informatics, Mammalian Phenotype annotations of single-gene genotypes

Genes whose perturbation gives this phenotype (1):
- Adgrg3 (adhesion G protein-coupled receptor G3): Adgrg3<tm1Zgwg>/Adgrg3<tm1Zgwg> PMID:24113187

Further genes annotated to more specific terms (200):
Abcb1a, Adcy9, Aicda, Akap13, Arhgef4, Arid3a, Ash1l, Atp11c, Bach2, Batf, Bcl6, Bhlhe40, Birc3, Bmal1, Btla, Btn2a2, C3ar1, Cabin1, Cacnb4, Card11, Ccl2, Ccr4, Ccr5, Ccr7, Cd19,
Cd207, Cd22, Cd274, Cd28, Cd36, Cd37, Cd40, Cd40lg, Cd79a, Cd79b, Cd81, Cd83, Cdkn1a, Clec4a2, Cmah, Cr2, Cyld, Dbnl, Dlk1, Dll1, Dusp4, Efhd2, Ercc6l2, Fas, Fasl,
Fcer1g, Fcer2a, Fcgr2b, Fcmr, Fcrla, Fcrlb, Flg, Fli1, Fnip1, Foxp3, Fpr2, Gabpb2, Gadd45a, Gcnt3, ggld, Gimap5, Glt8d2, Gm40600, Gpr132, H2, H2-Ab1, H2-Oa, Hells, Hoxc4, Hrh4,
Icos, Icosl, Ifit2, Ifnar2, Ifng, Igh, Igh-J, Igha, Ighg1, Ighm, Igll1, Ikzf3, Il10, Il13, Il13ra1, Il17a, Il2, Il21, Il21r, Il2ra, Il2rb, Il4, Il4ra, Il5ra, Il6st,
Irf4, Itfg2, Itpkb, Jak1, Klra8, Lair1, Lat, Lax1, Lck, Lta, Ltb, Lyn, Map3k8, Map4k3, Map4k5, Mavs, Mbl1, Mir150, Mir155, Msh2, Mybl1, Myd88, Nedd4, Nfatc1, Nfatc2,
Nfil3, Nfkb1, Nfkb2, Nfkbia, Nfkbid, Nfkbie, Nhej1, Niban3, Nlrp10, Nup98, Pax5, Pik3cd, Pkn1, Polq, Pou2af1, Pou2f2, Ppia, Prkcd, Prkd2, Pstpip2, Ptgs2, Ptpn22, Pvr, Rasgrp1, Rasgrp3,
Rcc1l, Rel, Rela, Retnla, Retnlb, Rfx5, Rgs13, Rif1, Rnf128, Rnf168, Rnf8, Rragc, Rsad2, Ruvbl2, Sash3, Sdc1, Sema4b, Sh2d1a, Sh2d3c, Sh3bp2, Spib, Spns2, Sppl2a, Stat6, Syk,
Tank, Tcirg1, Tcra, Tlr7, Tlr8, Tnf, Tnfrsf13b, Tnfrsf13c, Tnfrsf1a, Tnfrsf21, Tnfsf10, Tnfsf13, Tnip1, Traf3ip2, Traf5, Tyk2, Uxs1, Vav1, Vav2, Xbp1, Zap70, Zc3h12a, Zeb1, Zfp574, Zscan10

Phenotype: abnormal IgG1 level
deviation from the normal levels of immunoglobulin class G1 level
Identifier: MP:0020175
Parent terms: is a abnormal IgG level
Child terms with annotated genes: decreased IgG1 level (128); increased IgG1 level (83)
